Transcription factor: ZFPM2 (zinc finger protein, FOG family member 2)
Species: Homo sapiens
Database: ChEA3 tissue library, lymphatic
Content: genes co-expressed with the factor in samples of this tissue

Co-expressed genes (300):
PAM, DYNC1I1, ITSN1, ECSCR, SGIP1, ZNF423, YBX3, HOXD8, FKBP7, RHOJ, BMPR2, TGFBR2, SNCG, ARPIN, RADIL, ARMCX1, ZFYVE21, ARHGEF37, PHLDB2, GALNT15, CD9, PACSIN3, MYO1D, CAST, GNA14,
FAM13C, CTNNAL1, FABP4, CACHD1, CYBRD1, MITF, EPHA2, SDCBP, ZBTB47, PTTG1IP, TDRD10, EML1, WWTR1, TCEAL9, TMEM255B, CRIP2, LEPR, SH3D19, PRRG1, RPGR, ME3, LDB2, SESTD1, CTHRC1, CCDC149,
COLEC12, PDE1A, PDGFC, NDRG4, PARD3B, TJP1, SHB, PALM, CPNE2, CHRDL1, GPRC5B, RAB2A, TWSG1, FEZ2, QKI, PTK2, RBFOX2, CAMSAP2, COX7A1, ERG, ZNF521, MSRB3, EMCN, EVC2, LRCH2,
DCLK1, TRIP10, LRIG3, EXT2, KIF13A, COPS2, JCAD, PRDM5, SASH1, TM9SF3, FAM149A, FAM229B, UBR3, BMP6, DNAAF9, TEK, EFNB2, VIT, LGI4, RIN2, CGNL1, GNG12, PCDHGB7, TCF7L1, NFIA,
RCAN2, SEPTIN5, PROX1, KLHL4, EBF3, LATS2, PDLIM5, MAP3K3, CALD1, CAV2, GUCY1A1, FAXDC2, PDZRN3, CC2D2A, TRDN, DLC1, FGF7, TM4SF1, ROBO3, PALMD, C8orf58, FERMT2, FHL1, RUNX1T1, ANKS1A,
GOLGA5, ARHGAP21, BST1, FGD5, ASPH, PKIG, MYOZ1, SEPTIN10, FKBP9, NOX4, NUDT4, CNTNAP3B, UACA, KIF17, CTSF, ABCA8, LYPD6, PCDHB7, ARHGEF10, HFM1, IFT54, DOCK6, MBNL2, RABGAP1, FBXL7,
CARD10, CDH13, OSMR, BMPER, TIPE3, HS3ST2, FUBP3, MET, TBX18, CLU, TMEM43, SEC23A, PRKAA2, DPYSL3, LAYN, HID1, AC009336.19, ADAMTSL1, GEM, SOX7, MYZAP, STOX2, LAMB2, LXN, CPQ,
ITGBL1, RAPGEF4, SOX13, RAB23, PGM5, THRA, TGFB1I1, ZFHX4, PARVA, MID1, PARD6G, PCGF2, ATF6, ANK2, SCHIP1, HOXD9, NEK11, PTPRS, SCNN1B, RBMS2, MPDZ, KIF1C, MAP4K3, VAT1, AMOTL2,
SEMA6A, NXN, SMTN, NFIB, ART4, HYAL2, SAMD4A, HEPH, LIMA1, LRP5, C6orf141, CNRIP1, MYCT1, MSANTD3-TMEFF1, TMEM252, FBLN1, TGFA, ZDHHC1, FAM171B, ATN1, LHFPL6, IPO5, TANC1, EPHA3, GSTM5,
ZFYVE9, PCDHGA9, SETD3, MKX, THSD4, HECTD2, SLC30A3, APP, ROCK2, KANK3, B3GALNT2, RP11-382A20.3, ZNF25, CFL2, MFAP2, CDC42BPA, ITGB4, NPR1, CAP2, TLL1, EBF2, ATOH8, PTPN21, PCDHGA2, CADPS2,
CTNND1, KCTD12, LEPROT, CCDC102B, PLA2G4C, MID2, NBL1, TGFB2, CYFIP1, USP25, MEOX2, FLRT2, CD34, CAVIN2, C7, PCDHB16, FGF16, OSBPL1A, CYYR1, HOXD10, XG, GJA4, ADGRA2, CTDSPL, VAMP3,
GARNL3, AFAP1, KLHL13, SULF2, EPAS1, TEAD2, TTC23, ABI3BP, PPIC, YES1, PDE5A, RASSF10, ZMYND11, AFDN, PMP22, SCARA3, DZIP1, CNN3, CIDEA, RASSF8, CANX, PDGFD, SELP, ITGA6, JAG1
